actin filament capping
Sus scrofa, Gene Ontology annotations

The binding of a protein or protein complex to the end of an actin filament, thus preventing the addition, exchange or removal of further actin subunits.

Identifier: GO:0051693
Parent terms: is a negative regulation of actin filament depolymerization; is a negative regulation of actin filament polymerization
Child terms with annotated genes: barbed-end actin filament capping (16); pointed-end actin filament capping (7)
Aspect: biological process
Evidence codes: IEA electronic annotation; ISS sequence or structural similarity

Genes annotated directly (1):
- VIL1 (villin 1): involved in, IEA; ISS

Genes annotated directly: involved in, IEA (4):
SCIN, SPTB, SPTBN1, SPTBN2

Further genes annotated to more specific terms (21):
ADD1, ADD2, AVIL, CAPG, CAPZA1, CAPZA2, CAPZA3, CAPZB, EPS8, FLII, FRMD4B, GSN, LMOD1, LMOD2, SVIL, TMOD1, TMOD2, TMOD3, TMOD4, TWF2, VILL
